Disease: developmental and epileptic encephalopathy 88
Species: Homo sapiens
Database: Alliance of Genome Resources disease annotations
Description: A developmental and epileptic encephalopathy that has material basis in homozygous or compound heterozygous mutation in the MDH1 gene on chromosome 2p15.
Identifier: DOID:0112222
Synonyms: DEE88; early infantile epileptic encephalopathy 88; EIEE88
Parent terms: is a early infantile epileptic encephalopathy; is a autosomal recessive disease; is a developmental and epileptic encephalopathy
Evidence codes: IAGP association of genotype and phenotype

Associated genes (1):
- MDH1 (malate dehydrogenase 1): implicated, IAGP
